SMIM29 (Homo sapiens): relations recorded in curated interaction databases

SMIM29 interacts with ITIH6 (BioGRID) [PMID 32296183].